# Sertoli cell differentiation

Organism: Macaca mulatta
Source: Gene Ontology annotations
Aspect: biological process
Evidence codes: ISS sequence or structural similarity

The process in which a relatively unspecialized cell acquires specialized structural and/or functional features of a Sertoli cell. A Sertoli cell is a supporting cell projecting inward from the basement membrane of seminiferous tubules.

Genes annotated directly (1):
- SOX9 (SRY-box transcription factor 9): involved in, ISS

Further genes annotated to more specific terms (1):
- RARA (retinoic acid receptor alpha)

Identifier: GO:0060008
Parent terms: is a developmental process involved in reproduction; is a epithelial cell differentiation; part of male gonad development
Child terms with annotated genes: Sertoli cell fate commitment (1)
